Organism: Homo sapiens
Source: Rat Genome Database disease ontology annotations
Evidence codes: IAGP association of genotype and phenotype; ISS sequence or structural similarity

Genes annotated directly (1):
- ATXN1 (ataxin 1): IAGP from ClinVar; IAGP from OMIM; IAGP from ClinVar PMID:25741868; 1 more

Disease: spinocerebellar ataxia 1
An autosomal dominant cerebellar ataxia that is characterized by ataxia, dysarthria, dysphagia, dystonia and peripheral neuropathy that begins in early adulthood, has material basis in the expanded (CAG)n trinucleotide repeat of ataxin-1 gene on chromosome 6p22.
Identifier: DOID:0050954
Synonyms: ATXN1-RELATED CONDITION; cerebelloparenchymal disorder I; CPD1; Menzel type OPCA; olivopontocerebellar atrophy I; olivopontocerebellar atrophy IV
Parent terms: is a autosomal dominant cerebellar ataxia
